RBM14 (RNA binding motif protein 14)
Homo sapiens, TFLink, small- and large-scale evidence

Targets (2815):
SERP1, ZDHHC21, NUFIP2, ZFYVE21, UBXN4, FOXP1, EIF4A1, L3HYPDH, ANP32B, CCNYL1, SLC25A32, PWWP3A, SMC1A, PCIF1, TBC1D14, CCND3, PALM3, LNP1, NDUFB9, SPATS1, ARHGAP40, SEH1L, ZNF444, MARS1, LBR,
STUB1, RPL7A, BIN2, RPS6KA2, ZNF384, GCHFR, KDM7A, ARHGAP45, ZNF792, CARHSP1, UNC5A, USP48, CENPA, PABPC1, RCN1, STIP1, RAB24, PLPPR3, PDCD2L, UNC119, WDR20, ARVCF, MOSPD3, PMPCA, MGAT3,
DLGAP3, SLC43A1, RARA, AIFM3, NRBF2, TMEM259, TBC1D8, CAMK2D, STMP1, ARPC4-TTLL3, RPL18A, RARG, TMEM42, FHIP2B, HNRNPD, KLHL2, ZNF77, HSPA12B, LTN1, GLYCTK, PTK7, BCL2L11, EHMT1, MED22, TCF25,
NFKBID, LIAS, PBRM1, RASD1, UCHL3, CACNA1E, ZNF428, AKAP10, IFT46, SMG1, GDF6, KSR1, ZDHHC5, NAA50, ANKRD13D, TRIM58, ZBTB4, C19orf53, KCTD8, DDX21, REXO5, KCNB1, VAC14, PNRC1, ATP6V0B,
LHX9, KIF2A, CSPG5, CYB561D1, UBE2W, ATG9A, SMAD2, RBM12B, DDX59, FAM47E, FRMPD1, FERMT1, ADAMTS7, SDC4, GTF3C4, CFAP58, SPIRE1, JSRP1, ACAD10, CRTC2, PTPN18, S100PBP, KLHDC2, ARID4B, UBASH3A,
HIPK2, CRELD2, USF1, MLEC, SZT2, AMD1, NLE1, EPB41L4B, ZNF529, PODNL1, SRSF5, RPL18, HERC4, APP, IFFO2, APBA2, BMI1, SLC35E1, RFC1, PRDX4, TMEM11, LRRK2, IARS1, REST, SNRPB,
PTP4A2, SLC22A31, ARTN, SLC22A23, TRABD2B, NCEH1, RINT1, DENND2A, TM2D2, ARHGEF39, DNASE1L2, STARD7, MEX3B, CCDC63, IKBKB, COG5, TMEM116, AKR7A2, EIF2S3B, SMAP2, ZC3H14, CAMK2N1, RPS28, SYCE1, FAM228B,
TOP2B, JUN, ANKRD13B, TMPPE, BICRA, SAMD11, CSNK1E, DNAJA2, IL10RA, HIGD2A, LSM3, TICAM1, ST8SIA5, CLTB, ZBTB45, NPFFR1, CREBBP, ANO9, AK7, BIN1, FILIP1L, PTOV1, AK6, ADGRE5, EBAG9,
ZNF324B, DRG2, ETHE1, RHBDD3, ITPRID2, PPARA, KMT5A, AGBL3, PAN3, UQCR11, CDC6, ANAPC5, VPS39, SH3BGR, TJP2, TUBB4B, KSR2, TUBB8, PGS1, UCK1, NUB1, PYM1, LARP4B, JAM3, LRRC57,
RRP1, GOLGA4, ZNF697, PSMD8, C11orf98, SPON2, CDPF1, CEP95, BBX, CERS6, RAB41, KIAA1191, DAZAP2, PSME1, HLCS, PYCR3, WDR81, RNF4, DUS4L, ALG1, ALX4, TMEM184A, CATSPERZ, GPR4, CACNA1A,
PPP4R1, DEF8, HEBP2, CCDC83, DDX31, MYRF, STOX1, KCND2, NEIL1, NCAPG2, GLB1, SCN11A, SLC12A4, MDP1, ACTR3C, CDKL1, ZNF354B, FKBP1A, XPC, EIF2B4, SMARCA4, GPBP1, BAP1, DUSP14, UROC1,
ARSA, CUL2, CASD1, DEPDC1, RUFY3, HINT2, SLC40A1, KATNB1, PLIN5, GLI2, SAMD14, XTBD1, GID8, MSX1, UGP2, DHX34, FAM174C, ZCWPW1, PRAME, AGPAT2, PRH1, ALG3, PLOD1, PRMT3, TIPIN,
RAD17, SERINC5, GLS, SND1, FAM219B, VMA21, SELENOT, MED13, COMP, POLRMT, REXO4, METTL1, BANK1, MYADM, CROCC, SSU72, LDHA, ATP6V1A, NOX4, ZBTB10, GLOD4, MELTF, GGPS1, ZNF668, POLR3C,
RAB1A, NAA10, INPP5A, RAB11FIP5, RORC, DGKA, RIC1, MYRIP, ST7L, ETS2, TRIM59, RNF10, DNAH8, FKBP6, PTMS, CYCS, ROR2, SDCBP, MRPL39, SNRPD2, UBXN10, H2BC15, NDOR1, ARHGAP27, ASAP3,
RNF220, NXF1, THAP7, COPB1, CXCL2, FTH1, TMEM147, C1orf174, RPL32, PPA2, TTLL11, HJURP, FOXA3, ING5, TRIM44, ARSG, ZNF654, SRSF7, TFDP1, SLC9A1, PODN, AGK, NFAT5, LARP1, H2BC17,
ERMP1, PSMC3, ARF3, CANX, CACTIN, MRPS5, TDH, TBX1, B3GNT2, PACS1, ANKRD45, ZFPM1, CDKN2C, RTL10, EIF2D, SRCIN1, GLUL, TYSND1, ZNF780B, TMTC1, MYL12A, RSRP1, BRD2, ATCAY, ASIC2,
CDCA5, ELF4, SEPTIN11, HSPA4L, DHPS, KIF5B, ATP9B, UTP23, RRAS2, TSEN15, ATP5MK, BLTP2, ABCA7, TRIB1, TIMM50, ZNF71, OAT, GNS, HSPA1B, ATAD3B, PCID2, ZMYND19, TMEM150A, LHX2, GNAT2,
NOLC1, TMEM91, PRR4, OCEL1, CD72, ATP5MC3, ZNF205, MSI1, AFF1, FOXJ1, TDP1, ZNF148, UBA2, ZDHHC12, MATN3, GDF9, DNAH17, HOXB8, KLHL36, EXOC2, DHRS13, LDHD, SYTL1, ARL13B, CRHR1,
BHLHA15, DNAJC14, ATG101, KHNYN, PIK3CB, NIPA1, HERPUD2, ACSL6, ERBB3, AP1B1, IPO4, WDR26, CHCHD2, DLAT, MRAS, TUBA1C, PPP1R37, ZNF26, RBL1, GPSM1, SWT1, NDEL1, COA7, EMD, MAGI3,
CRCP, PALB2, RPL28, MORN3, HNRNPH1, ARID3A, FNIP2, MED17, NR3C1, TOB1, TRA2B, PAPOLB, ARID3C, GALK1, USP39, ERI2, CXCL1, MSH5, EDRF1, GTPBP2, MORC1, ADGRA2, GINS3, PPIL6, ALDH2,
UNKL, KIF3A, SAR1B, GPR6, PCYT2, ZCCHC7, MED24, PGRMC2, GATC, CEP57, REEP4, USP22, KCTD21, USP33, STK25, ZYX, KRCC1, ABHD12, CMTM3, ZNF195, CIRBP, MORC3, FAM149A, HAPSTR1, AIF1L,
BCAT1, TICRR, ALKBH4, MT3, GEMIN7, ARL6IP6, RPL3, CPEB1, AVL9, NSFL1C, UROD, NPTXR, GTF3C5, ZNF846, AP2S1, EHD2, ZFP69, CYBC1, SPOUT1, DOCK4, IPPK, SLC35G1, ALDH5A1, MFGE8, THOC7,
IMP4, TNFSF12, PPP5D1P, JPT1, BATF3, RNF130, TESC, MESP1, SELENOF, PHF19, R3HDM4, NUP62, CLEC1A, ZDHHC7, VGLL4, HACD3, DARS1, DENND4B, SLC16A6, LCA5L, PRDX5, NANS, NUP98, TMCO4, GLUD1,
ZNF653, NOP9, CALM1, ARHGEF25, PSMF1, PRR5-ARHGAP8, PNP, ACAA1, HTRA2, ERC1, GATM, SS18, IL18R1, HMOX2, CISH, SPSB3, SMURF1, ITM2C, CHRNA5, BTF3, NEO1, ZNF785, MAN2A2, RPS6KB2, AP4S1,
MT1E, CRTC3, EIF4G1, THOC6, KLRG1, NR2E1, ZNF689, PGGHG, ALG5, TCHP, LYST, ZNF573, SNRNP70, UCHL1, DESI1, PCGF5, CXXC5, HNRNPUL1, RNF32, KIAA0825, ALG9, SIPA1L1, ACAP3, P4HB, TMEM165,
ARHGDIA, NPPB, CELF2, MRGBP, NT5C, SLC35D1, CRYZL1, CCT4, PGAP2, PFKFB2, BCL11A, CYC1, TMEM238, CRACD, KTN1, LITAF, ZNF500, PSME2, TBC1D10B, MPC1, SNAP29, USP49, MARCKSL1, DGKQ, RARS2,
ATP7B, C6orf136, SYNGR2, CDC42BPA, SYNGAP1, FMC1, DENND4C, DERL2, GABPA, LRRC2, MCM4, EPM2AIP1, TPRG1L, EXOC5, BNIP2, ADGRB1, PRCP, SLC36A1, RGS3, UCKL1, PMPCB, YEATS4, CANT1, DGCR6L, IRAK1,
ACADSB, MST1, ZFAND5, PHTF1, ECHDC2, BRDT, ME3, UBE2D4, C1orf21, ANGPTL6, ELOA, TTLL3, UBALD1, SOCS2, ALG13, PTPN9, ZNF341, PLCD3, CHPF, NYAP1, SCARB2, MFN1, GSE1, TLE2, RAI1,
HCFC1R1, PPP4R3B, MAN2C1, MANBA, GCNT2, GRHPR, EEF1A1, VMA22, SLC25A4, ARL2-SNX15, FBXL12, F3, AGAP3, ELMO3, TEP1, SERPINE2, USP3, IGF2BP1, UBAP2, XRCC6, HINT1, RAB3A, MTDH, DLG5, FH,
TMEM86A, PIGU, KPNA1, PINX1, CFAP74, REPS1, KIF4A, TYK2, ELAC1, ZBTB35, TAF1D, UQCC6, PPP1R15A, DENR, MACF1, QSER1, TUT4, ALG11, AHI1, SYPL1, PGR, MGRN1, KAT6A, KATNBL1, SNRPA1,
CYB5A, PAX6, PKM, RAB27A, COQ9, SYCE2, MRPL17, SLC25A45, LTO1, CLCN7, TULP4, MYL3, EPHX1, TFEB, DECR2, HSP90AB1, IQCE, KCNA2, HOXD3, PPM1A, CASP3, HNRNPUL2, RAD50, RABEP2, SLC16A1,
HLA-DMA, NAA60, CLIC1, CDCA7L, VEGFB, GABRG3, SLC35A5, PACRG, SLC39A3, GGACT, SAC3D1, TIGD2, SLC25A6, BCAR1, ACTN4, RPS6KC1, MPHOSPH9, MAT2A, DGKH, PGAP6, ACADS, MAP2K3, AGRN, ABCA2, FAAP20,
AMPD2, CCDC194, H2BC12, ZCCHC2, SPDYC, IER3, NCOR2, TRBJ2-5, NPL, FTSJ3, INO80, THEM4, FUCA2, BRAF, ESD, LRRC38, NECTIN1, UBE2E1, RGS10, EEF2, HASPIN, COMMD6, PRKD2, ARRDC3, ADRA2B,
CCND1, AUH, PARL, CYB561A3, VPS4B, SLFN13, ITGAE, LMO7, ACTN2, SYAP1, TRIM25, COL6A1, KCNQ2, FAM149B1, MAGIX, ASF1B, PRELID3A, PCSK7, JADE1, GMFB, TEX14, RECQL, H2AC7, DSCC1, CDR2,
RAB11B, MMP15, EPS8, TTC4, RBM18, GCFC2, DDX49, POLR2A, CCDC138, LINGO1, CHID1, ADAMTS16, NXPH3, SYT3, ANKZF1, CAPZA1, SUSD3, UBE2J1, HSPA8, TTPAL, WIPI2, SLC36A4, LRRC49, PTPRCAP, MTHFD1L,
DNAJB1, EIF3H, SHE, TOX2, LMNB2, FCRLB, UBE2L6, HSPA1A, TMEM41A, WWOX, PRKAG1, ZBTB12, TTC3, SCAP, CCDC71L, YBX3, CTPS2, OPRL1, SLC35D2, DHFR, HSP90AA1, PIAS3, TMA16, FBXW8, PLGRKT,
ANXA4, APTX, PLAGL1, FLT4, PDE1B, GFY, TLE3, SMIM13, NBN, RUNX2, PLEKHB2, MAPKAPK3, DHX40, PXK, STON1, IER5L, RTN2, DUSP3, MCL1, TRAPPC9, ARHGEF2, MGAT1, OAZ3, CDK7, PFKL,
TMEM250, RPL13A, ERAP1, SMIM8, BCL9L, DCUN1D4, NUAK2, IMMT, ZNF496, UFD1, NSL1, KIF27, ANKRD37, CUL4A, ADIPOR2, ST7, ZMYND11, H3C1, GDI2, TRIM50, MTERF2, EDEM1, SRP19, STT3B, RCC1,
BLOC1S1, BAZ2B, RPL9, ATP5PF, USP46, EHMT2, FAM229A, C11orf24, DYNC2I2, TAFA2, RPL7, KDSR, STAG3, MRPL16, FBXO34, SLX9, TMCC1, NBPF9, TSSK2, EEF1AKMT2, CD47, KLHL27, LRRC59, ANK1, SIPA1L3,
PBLD, ITPR2, SLC25A16, RB1CC1, CLUH, MGA, UBTF, TET1, CLK3, PIP5KL1, G6PD, ABCG2, COL20A1, CPTP, SVIP, TTLL1, KATNAL2, PTK2, H2BC26, KANSL3, PDCD11, GLUD2, FLII, UHRF2, GPR108,
ATP5F1D, GNL3, MSI2, MRNIP, CD81, SYK, TNFRSF10A, HDAC7, GPR161, CHMP4A, CLPTM1L, IGF2BP2, YBX1, SSBP2, BCKDK, CLOCK, LONRF3, ASNS, RAD23B, PRPS2, DDX50, MRRF, GALNT4, CDKN1B, RPLP1,
C1orf53, ITSN1, PDE10A, HIVEP1, KMT2C, DUSP23, ATG9B, CEPT1, NOTCH1, NRIP1, IL4I1, LETM2, EIF5, HMG20A, TUBD1, MCOLN1, TRIP10, COMMD1, PDP2, SUGP1, H2BC21, NSD3, AHSA2P, CMPK2, MYH10,
GOLGA8B, COA8, TXN2, SNX25, MAFF, SORCS1, COX19, HDAC10, ADD1, SOAT1, SIKE1, MMS19, MEIG1, RPS3A, NUDT22, PUSL1, SMPD2, KLF6, CUL4B, ZFP36, FAM53C, IQGAP3, MARK4, NPHS1, JUND,
ZNF821, CASC3, CBX3, GPIHBP1, CDK12, KANK3, DENND5B, DLX4, KCNJ6, EXOSC3, CHST1, JARID2, OAZ1, ZNF607, GTPBP4, ADAM15, SMCHD1, CDIP1, COQ5, SEC16A, CCHCR1, EIF2AK1, TBKBP1, ACOX3, SLC10A7,
SNX9, HOXD10, TOP3B, CCDC125, SLC35F6, IST1, BANP, NDUFC1, TRAPPC11, RAVER2, C5orf24, SRPK1, PJVK, PIPOX, SOS1, RPRD1B, RELN, SLC35B1, ZDHHC17, ZBTB2, CYS1, PKP4, GAA, PNCK, DCP1A,
TACC3, RPS20, TADA3, TOP1MT, NCAPH, NME4, CSF3R, SLC25A22, ZNF639, SRSF10, FLNA, UBE2Z, VPS29, APOC4, SELENOV, SEPTIN5, RAVER1, GNA11, GDF15, NMNAT1, PNRC2, PDE11A, ZZZ3, GTF2B, ZSCAN22,
AK3, PTMA, SMTN, ATP5F1C, IRF4, TIGD6, SYVN1, ZNF839, EHHADH, KLHL40, CTNNA1, TATDN1, NBL1, PPP1R8, SAMD4A, MKRN2, SEC13, NAA15, SDHC, LYRM9, PKD2L2, EIF1, CCN1, TRNT1, FRMD8,
ZMYM2, MRPL4, BAIAP2, KLHL21, WHAMM, CPAMD8, CNOT3, ACTB, RPS14, CAMKMT, COL1A1, ZBTB21, ATP5PB, TBXA2R, POMGNT2, ZSCAN9, RUBCN, ARL15, SRXN1, CRABP1, ENTPD8, SUCO, E2F3, WASHC2C, REC8,
ADPRH, VSIR, PARK7, CLPTM1, PIANP, TCF12, H2AC25, HNRNPA2B1, ADAD1, IL5, TXLNA, CKLF-CMTM1, DYRK3, PARP16, ERI3, PRIMPOL, ACP5, VKORC1, AKAP1, ZBTB7A, MAP3K7CL, H2AC21, SHFL, FAM76B, TMUB1,
KRABD1, CARINH, EWSR1, KCNAB2, KIAA1671, C1orf167, DNAAF3, CDC37, ZNF425, MXD1, CACNB2, CREB3L4, MICALL2, C16orf86, TUBA8, HRK, MAST1, SPOCD1, CILK1, LRP6, FAM76A, EEFSEC, SOS2, MNT, MIB2,
GEMIN6, TMEM25, AFMID, HNRNPAB, NDUFA7, CEP68, SULT6B1, LRP3, PDCD6, SRRM2, DIAPH1, VRK2, NGRN, RPL14, CNIH3, THAP8, CEBPG, SMAD6, TNFAIP3, ANXA2, LMNB1, LIN7C, LRP2BP, UBE4B, RAD9A,
ITGA2, ELMO1, DDX51, HSPA4, ACAT2, MARCHF6, CALR, HOXB3, RMI1, RAB11FIP4, CARMIL1, HMGN2, NANP, DDX5, SART1, RNF213, PPP1R18, PGM3, TAS2R14, ADK, RAB5A, SLC33A2, ALDH1A2, HNRNPK, FANCG,
MRPS27, RIBC1, TCP11L1, MUTYH, AEN, KLHDC4, VPS16, ATXN7, CNPY2, EFHC2, STK17B, KLF7, ATP13A1, UBE2H, PRR5, ARK2N, EPHB4, ST8SIA4, AIG1, BARX1, HDAC1, ZNF771, CHEK1, SPAG4, CASP6,
MACO1, SLMAP, MARK2, CS, UHMK1, IFI27L1, HOMER3, WDR18, TMEM138, SYCE3, ANKRD27, CFL1, EMC8, PSAP, HDDC3, KEAP1, RWDD3, UBAC2, DNAJA1, PACSIN1, SHISA9, POMK, ARPC1B, GFI1, EPS8L1,
SP4, WNT1, SACK1F, PNPLA8, RIMS3, PDSS2, TMEM127, DDX23, ASB10, RRAD, SSH2, BEND6, DPP8, RCAN3, SRSF11, ENTR1, TUBA1B, PLPBP, ZNF555, CNIH2, KCTD12, ELOVL1, WDR27, UNC50, ST8SIA6,
DEK, HAPLN4, WARS1, BABAM2, RPL11, ZNF3, BLCAP, PAFAH1B1, DDX47, PSMD7, CCDC110, RAD52, ADAM17, SPHK2, YPEL1, GMNN, AHCYL1, ZNF766, RPS27L, BMP8A, DOK7, MAN1B1, COG2, PDCL3, TRIAP1,
NUBP1, CCDC92, LTBP3, POLR2D, OSTM1, COQ10A, LEPR, BIRC5, MAEL, COMMD3-BMI1, MAP3K12, ECD, MAP3K5, SNF8, ZNF558, CDK11A, EDARADD, EXOC7, NOC4L, PTHLH, IL5RA, GOLT1B, LY6H, ZNF397, FIP1L1,
CAMTA2, A1BG, ARGLU1, RNPS1, SETD2, NFKB2, SIM1, HYLS1, NME6, MISO1, MTHFS, DGAT2, TPM4, VPS53, NFE2L1, TTC9C, DLEU1, PYCR1, NCBP3, TFAP2A, TLE5, PRDM15, HMMR, TAB2, INTS12,
PANK4, ZNF34, GSKIP, DNAJB4, CCNG2, ACSS2, NKAIN4, KLF4, ZC3HAV1, HDAC5, DHX15, CHN1, TELO2, YBEY, ENKD1, CAPG, ZC3H18, JKAMP, ZNF460, SSH1, LSM8, ATL1, MESP2, GINS2, MFSD12,
MCM7, BORCS8, CD99, COMMD3, PRKDC, VWA3B, INSR, FASTKD4, CHCHD7, CSKMT, PHAX, SARAF, NPEPL1, CCDC57, ATPSCKMT, TSR1, SLC1A5, CCDC126, PRMT1, ZEB1, ID2, YAP1, ING3, CLASP2, EBF4,
TXNDC5, FBF1, AP3B2, NUCLEOLIN, POM121C, PPP1R16A, DMXL1, HDHD3, TPM1, ZDHHC1, RXYLT1, FECH, POLR3E, FAXC, TIMM22, SSR3, PCNT, GPN3, HSPA9, SDHA, RNF227, LRIG1, PLTP, BCAT2, SCARB1,
TMEM198, ANKDD1A, NARF, H2BC4, KLF3, NOS3, AGPAT3, ASPNAT, PIM2, SLC39A4, ZNF623, AADAT, RPS17, ZFC3H1, CLCN4, DDX18, RARRES1, SRRM3, BYSL, MUC1, LASP1, COPE, LHX6, PDE6D, DCAF8,
WDR74, PEAR1, TNRC6C, LURAP1, NUDCD2, TNK1, TAF10, LSM11, PPP1R2, PENK, SUCLA2, SREK1, PHIP, PRR7, CCDC88C, MSL1, PTPRA, SNUPN, GNPDA2, FAM24B, TCF19, PMAIP1, ZBED1, C16orf95, NEK9,
DTNB, EBI3, CELF1, NDRG2, EIF4E2, ZNF180, PIEZO1, TRAF1, SIL1, RPL5, CNOT2, TARDBP, AKTIP, SLC25A28, TRAPPC14, MED8, FKBP2, CT62, ZNF445, RSBN1L, DESI2, H1-2, ACAT1, PPCDC, SOD1,
ZFAND6, ZSCAN31, XBP1, PHF12, ORC2, SSC5D, C1orf56, CFAP53, MED29, STAT1, RBM3, WDR1, PFKFB3, DEAF1, PPP2R2C, PIP5K1B, HPGD, AHCTF1, ZC3H4, ZC3H7A, C3orf85, GLO1, PIAS4, MFSD8, PSMC5,
OTUD4, PSMG2, PRXL2A, ACTG1, BCAM, SPINDOC, TXNRD2, CDK14, GUSB, ASZ1, RNF214, TTC28, ATP6V0E2, SYT9, SLC8B1, GAK, LAMP3, COASY, PTH2, PLEKHN1, REPS2, FZD5, RHBDL3, VPS4A, C6orf47,
ERLIN2, MTRFR, GSPT1, MTO1, PCNA, SP3, USP44, DST, COXFA4L3, NUP214, SPSB4, SLC39A13, WNT2, PPP4R2, SLC1A4, TPGS1, TRAF2, RNF115, BOLA3, FGF9, YIPF4, ROCK1, CALHM6, RFWD3, STXBP5L,
IFT140, POLR3D, NXPH1, LY6K, GIGYF2, CLN6, SLC7A7, ARPC5L, AURKA, FUS, ENTPD7, PNPLA2, BAG5, FGF5, COG3, KCTD3, SSPOP, MEAF6, KITLG, CNBP, GTF3C6, BTG4, ANO7, ABCB8, LRRD1,
CDC42, LKAAEAR1, NDUFAF6, TRA2A, HSDL1, SYNRG, NCR3LG1, AUNIP, XIAP, UBE2L3, RGS16, TPRN, ADGRB2, EXOSC8, WDR33, SEC14L2, NDUFAF7, UBE2R2, PSMD14, LRCH4, SCMH1, SEPTIN8, MLKL, ADAMTSL5, APPL2,
ELN, HEXIM2, KRT79, CYP4V2, GPC2, ADGRG1, INAVA, ZNF664, POLE4, IBA57, DGAT1, HDHD5, TTC19, DOT1L, USHBP1, KIAA1614, TMEM50A, SETD5, BKGD, DIS3L, NAV2, PBK, CKLF, SLC26A10P, HOXB7,
ENY2, TMSB4X, WDR53, MYC, LRFN4, SATB2, PDE4C, TUBB4A, ATP13A2, PFN4, EEF1D, FITM2, TTC22, RIOX2, TRIM36, LRP10, MANBAL, PHF7, DYNC1LI1, RHCE, FOS, CALM3, DAGLA, SLC66A1, FANCI,
MYO9A, YARS1, ALDH6A1, PCOLCE2, MAK, CPNE2, DBF4, AP4M1, CCDC178, GRWD1, THOC1, RPTOR, CTRB2, ZC2HC1C, MUC12, CPNE7, NAAA, GTF2A1, TMEM214, RFXANK, HDGF, LIN9, TCF3, PLEKHJ1, CHCT1,
ABHD18, IMMP2L, NDUFB3, DUS3L, ALG2, ARHGEF37, BCL2L1, MIGA2, RPS3, CHMP1B, CCT6B, TAF8, AAAS, ALKBH2, CHKB, ARPP19, UROS, KCTD15, TSSK3, ARPC3, ATP13A3, THAP5, HNRNPUL2-BSCL2, RASGEF1B, NR2F6,
DLG4, LZIC, HS6ST1, SYMPK, URGCP, JAG2, AP5S1, SNX17, M6PR, MRPL11, TUT7, BBS4, BET1, ATP8B3, CCDC127, PPL, FANK1, HS3ST2, MATN1, FBN3, TK1, GLCE, GTF2A2, NHERF2, IQGAP2,
NDUFAF8, ZSCAN12, AK5, TJP3, B4GALNT1, DHRS1, CTTN, SLC43A3, UBIAD1, ZFP30, SEC14L1, KANSL1, PHACTR2, DCBLD2, ACP2, DAO, MYO9B, TXNDC12, RNF2, ACTR1B, SEC14L5, ACAN, RDH10, DHTKD1, RPL27A,
TMEM232, THUMPD3, CARMIL2, RTKN, YY1AP1, NHSL3, RWDD4, ATXN2, ERBIN, ING1, ATXN7L3, SLC7A6, LNPK, PAXBP1, TAF12, FAM120AOS, SLC30A4, SNX1, PRDX1, ZNF592, ZNF584, LRRFIP1, PRKCQ, CDK5RAP1, RBKS,
RHOF, FBXO24, TMEM217, INPPL1, GTF2F2, ERCC6L2, DYNC1LI2, AGBL5, STK10, NOP56, RBL2, SNX11, NFE2L2, ZNF570, CDC20, EPS8L2, TMEM14B, ODC1, SOX7, MTCL2, TMEM222, MYO10, CENPU, PITPNM2, CELF4,
CACNG7, ARHGAP25, PAPSS1, NDST3, WDR70, ZFTA, MED20, SRCAP, FAM13B, ID1, AK2, NUDT17, UBTD1, KRTAP9-1, DRC3, STK38, LY6G5C, MEF2B, TMTC2, TMEM79, AP3S1, PLCB2, AKIRIN2, GADD45A, PCLO,
H2BC11, TMEM129, TAF9, TUBGCP6, LACTB, C19orf48P, USP34, ZSCAN5A, FEN1, PEAK1, MAP3K13, POM121L2, RAB12, MSH3, PAX7, PPP1R3C, HAND2, INTS11, HMGN1, SCAMP5, GRIN3B, SLC35E2A, EP300, CSNK1A1, NTAN1,
CYP20A1, OGA, TANGO2, DDX24, PIM1, CYP2S1, PRCD, CFL2, COMT, LCLAT1, CLIP2, LSM14A, CALM2, SMIM14, CYBRD1, INSM2, ITGA4, MRPL52, ORC3, PPP1R13L, FBLN7, HP1BP3, YWHAQ, FXYD5, LRRC8D,
TRIM65, KRT8, NPTN, MFSD1, TUBGCP3, CTDP1, BAG6, DLG1, LIN52, KIF17, SCAMP1, RNF138, BCORL1, ZNF329, TRIM2, MCUB, GAL3ST3, SCAMP4, ALAD, ZNF276, HOXA10, ZNF24, NDUFA11, RCOR2, SHISAL2A,
POLG, TAS1R1, COX5A, PDIA5, MAP2K2, FADS2, KIF13A, PRDM10, NRP1, POLK, SMIM43, PCYT1A, TRIM24, TEPSIN, INTS6, ATR, HEY1, TIGD1, SLC35B2, BCCIP, TSPAN5, SLC35H1, EPB41, CA9, SMC3,
PKN1, NOC2L, LZTR1, FDXR, AMDHD2, ATP2A3, SLC2A13, CDC45, PTH1R, PLAG1, SLC9A5, FAM222A, HIGD2B, ATG12, ZNF33B, CEBPZ, PDE5A, NMRAL1, RAD51D, PSKH2, HECTD3, DCAF4, MRPS15, PCGF1, CIAO3,
DMRTB1, TMPO, HMGB2, APBB1, ARL6IP1, EIF3D, RNF6, WDR77, MYB, ZNF280B, UPP2, NEK8, ABL1, CSRNP2, TTC21B, CEP78, KDELR1, AUP1, GPR160, PTPMT1, ABCA3, TIFA, CAMKK2, WDR87, ACTR5,
C8orf44, PNMT, TBCD, EPB41L1, TESK2, DUS1L, L3MBTL3, DRC1, PALM, GGA3, BCR, BICD2, DCTN5, CFAP206, CCT2, ZNF641, HS3ST1, PCMTD2, WDR45, RELL2, MRPL9, TRNAU1AP, HSH2D, QPCTL, CCDC124,
TMEM237, IQSEC1, VSTM2L, TTC7A, OTP, CEP43, DPCD, ZNF774, WBP2, PMM1, SMAD1, TRMT1, EFCAB5, PXT1, KDM5C, SERPINB9, FUT8, SH2D3A, JAGN1, ZC3H12C, GRPEL1, H2AC11, CHKA, TSEN54, ZNF707,
SLCO5A1, TBC1D31, MCFD2, FGF3, ZNF644, ANKRD18B, DEF6, QKI, ZPBP2, BEND3, FTCD, CADM4, CLSTN1, IFITM10, RSL24D1, VDR, IGFLR1, XPOT, NAP1L1, CCDC112, TMEM87B, CLPB, E2F8, DEPDC4, C2CD5,
LSM2, PIGP, RSAD2, DKKL1, BPTF, S100A10, N4BP2, P4HTM, FIS1, ANKRD28, FAM120A, BCAN, REV1, STAT3, HM13, PLEKHG2, THSD4, PPP2R5C, SEC11A, EFEMP2, NUP37, SLC45A3, UTP18, BRSK1, EXOSC4,
ZNF248, MAP4K5, ASXL1, DHX9, PITHD1, DDIT4, C2, NFKBIA, NALF1, LIMD2, TRIM37, INTS8, PARPBP, LTBP4, FRMD6, SHISA5, PRKAB2, GABBR1, MKRN3, DNASE1, ARID1B, TMCC2, HMGXB3, SDCCAG8, RPL17-C18orf32,
GARS1, DR1, HTT, FYTTD1, C17orf58, PAIP2, LTBR, PRSS21, FNDC3B, AJM1, TBXAS1, NR2C1, RNF19B, MAU2, MAP3K8, B3GNT5, GCGR, CA8, JMJD6, ZBTB5, H2AC20, TOMM22, ARB2A, CHD2, RBBP7,
ZNF367, APOO, TOPAZ1, COX4I1, LSR, FXN, PPIB, PPP2R1B, RANBP2, DYRK1A, UBOX5, UBE2I, SGK3, ATP6V1G2, TGIF2-RAB5IF, MAPRE2, ANO10, ZSCAN16, TLK1, SOCS3, USP20, BTBD2, FAM117B, RPL23A, TMEM203,
PSMD5, PSME3IP1, TBC1D22A, MATR3, NUBP2, BIRC3, PDZD11, LHFPL2, COA5, RNF170, HMGCS1, BUD13, METTL23, MBD3L1, ANKRD36, PIAS2, OPA3, AP5M1, STX16-NPEPL1, TEX10, ADCY4, FGFR2, ANKRD10, FOXP2, HDAC3,
PORCN, PRPF31, DAPK1, MIS12, GYG1, RUNX3, FAM53A, TEAD4, RPL21, RPL26, RSAD1, PCBP2, ZNF467, MCM3AP, RCOR3, ITGB3BP, GNAS, CLIC4, RNF38, AXIN1, PLEKHG4B, MUS81, SAE1, DTYMK, ZFAND1,
SEPTIN9, HMGCL, CREBZF, AHNAK2, EIF2B5, B3GAT2, MOB1B, NEBL, MBNL1, RASD2, ABCC11, SLC38A2, RNF31, GFAP, MAPK1, DERA, PRKN, METTL5, ZFPL1, FAABTP, CHMP4C, GPR25, PTBP1, EZR, C1QL4,
NRF1, TASOR, PHF8, AHDC1, H2AX, ZNF655, ADRM1, CNOT8, CLASRP, SLC49A3, SLCO4A1, H1-4, CIZ1, CSTF1, CSNK1D, ZNF277, NME2, DPP3, ARPC4, GEMIN4, CRYBG1, ATF5, AAK1, SRGAP3, SLC60A2,
LAMA5, COPS3, YWHAB, CEP131, NRXN2, MEGF9, NDUFV2, PDLIM1, CCDC184, WDR82, E2F6, LPCAT3, PCSK1N, ARHGEF1, TUBE1, EIF4A3, PDK3, FASTKD5, TIGD5, CKS2, UBQLN1, HECTD1, RAB20, RPS19BP1, PELP1,
DDX19B, VPS9D1, RNH1, PARP12, VWA5B2, RPL31, VARS1, KLHL24, CLK1, ATF3, SYPL2, TDRD7, QRICH1, AURKB, TGIF2, RREB1, LUC7L2, ZNF267, PER1, RNF166, LRRC32, MBTD1, DENND6B, AXL, SBDS,
POLM, AMMECR1, DRAM2, ZNF517, CCDC91, BAIAP2L1, RPLP0, GADD45GIP1, CNOT6, MAP3K7, OARD1, WDR90, TEDC1, TAF4, VCP, NF2, ADAP1, TRBJ2-6, PUS7, KIAA1958, ZNF280D, PTPN21, WDR62, STX16, TPI1,
SYN1, KATNA1, XRCC2, HCK, ANKLE2, MON1A, NUP160, UAP1, TTC14, GADD45B, SPG7, PCTP, NDC1, TMEM258, BOLA1, KIRREL2, ACVR1, NSD2, ZNF202, CXCL6, G3BP2, ZNF395, SLC20A2, FSCN1, ISCA1,
NAIF1, PRR14L, LSM5, SMARCD2, TSKU, TRERF1, SPC24, DGCR8, CHRNA4, MRPS30, KMT2A, POC1B, TBC1D9B, SCN9A, CDKL5, TAF15, CES2, FLT3LG, GPSM2, ALDH9A1, MARK1, C11orf96, ZKSCAN2, RUSF1, RPS12,
HEMK2, HNRNPF, PDXK, ANKS1A, EXOSC7, STXBP2, PCK2, ADAMTS3, HAUS2, RBM4B, DHX32, ANKRD46, YY1, RAD51C, MRM3, PDIA3, PLA2G12A, SMG5, H2AC12, PRPF40A, KLF16, CITED2, BRF2, PPM1N, RPS23,
COG1, POFUT1, PROM1, PSMB7, HIF1A, CIBAR1, ARHGAP12, PRELID1, ANKS6, TRAM2, KDM3B, C6orf62, CHUK, CTSC, POC1A, AXIN2, CRY2, SPTLC1, C9orf40, FBXO21, TMEM121, SLC39A10, PIP4P2, WEE1, RING1,
MCTP1, PPIL2, PALD1, ARF1, EEF1AKMT3, ZFP36L2, SLC12A9, CCNP, DMTF1, NIPBL, SH2B3, GPKOW, UNG, PGM2, TRBJ2-7, RASSF1, DDX41, CABLES1, ANAPC2, WIPF3, FAM229B, YOD1, MAPT, ACADVL, SCAND3,
SF3B2, NEMP2, WDR25, POMT1, ZCCHC8, FAM110A, SPRYD4, SCP2, PRKRA, ZNF646, PAXIP1, H3-3A, TCEA1, SENP8, HPCAL1, TRIB2, HERPUD1, TP53BP2, DNTTIP2, MZF1, BBC3, PSMG4, CCNY, ZNF814, INTS14,
CD320, BRAP, SLC22A4, E2F5, GPRASP2, TRIM13, GAB1, CDC25C, TRMT112, METAP1, NUMBL, UNC13A, UTS2B, ACSS3, ACTR3, BCL7B, SLC24A1, AP3D1, DDX39A, STX18, NT5C1A, MYCL, ADGRD1, SLC1A2, DNAJC4,
SNAP23, PCYOX1L, TGFBRAP1, PDLIM4, SAMD13, DYNLL1, MTX2, USE1, PLXNB1, ABLIM3, HMGA1, NFIL3, ETV2, RABIF, RPL17, IPO7, KCTD9, RHEBL1, CDK18, WNT5B, PI4KA, MIOS, MARK3, UBC, C19orf33,
ZNF514, TTI1, SMIM1, CDC42EP3, SGF29, C11orf97, UQCC2, PPP1R3B, ADAM9, EPS15L1, STAR, COPS7B, ILDR2, NADK, EFHB, MEPCE, SPAG1, LDLR, CBLN3, PRR29, CC2D1B, RACK1, SELENOS, ABLIM2, DDX19A,
UPF3B, MTG2, IMPA2, CIB2, SNX19, MRPL40, YTHDF2, TEAD2, ASPDH, BIVM, REV3L, CIMAP1B, CREB1, STARD3, DCAF5, MPI, PABPN1, PAPOLA, CKAP5, APOLD1, PKMYT1, ATP5ME, NNT, RASL12, TFAM,
PGM1, TMEM39B, TDRD3, HSD17B12, MDM2, ST6GAL1, TUBA1A, GPR107, HOOK3, CENPM, CAMSAP1, HCFC1, PANX2, CCDC107, DDX1, GGH, ACHE, PYCR2, SPRED3, KCNF1, MAL, RAD9B, TMEM248, ELOVL7, CNEP1R1,
ZNF76, LEF1, PMP22, ZFP37, PRXL2C, TBCB, ITGA7, ARFGAP1, RPS2, RORA, ARID4A, CHSY1, PPP2R5D, PANK1, HSPH1, CPED1, OXR1, MIOX, GSTM5, TERF2, RPS9, ATG3, SKIDA1, ZBTB14, KCNIP4,
CARD11, DDAH2, PABPC4, LRRC37A3, MAPDA, STK11, NRBP1, ZSWIM7, OLFML2A, STAT5B, TSTD1, HIBADH, ZDHHC23, LDB1, KLHDC1, MLH1, FAS, PREPL, GSR, ZNF106, DVL2, ARL2, ARFGEF3, GPR137, PYGO2,
AKT2, CFLAR, PLK3, DAP3, POLR1C, RASL11A, DNM1, L1CAM, HYOU1, ENOX1, CWH43, SLC2A9, SMIM19, GNAO1, LRWD1, LIN7B, AK4, NCOA1, SUCLG2, HIPK1, RB1, ZNF200, CFAP73, DCAF13, FTCDNL1,
RSPRY1, TK2, AP3M1, ESYT1, GABARAPL2, UBA52, DHX30, TTI2, NDUFAF4, SERPINB6, SRSF6, SEC61B, TATDN3, WASF2, GNB1L
